XPO1 (Homo sapiens): relations recorded in MSigDB transcription factor motif sets

XPO1 has its expression controlled by ARNT; ATF4; ATP12A; GTF2A1; GTF2A2; HSF1; MAX; MAZ; MEIS1; MYB; MYC; MYOD1; PAX2; PAX3; PAX4; PCBP1; PTF1A; SP1; SPZ1; SREBF1; VDR; ZEB1.